mmu00900 Terpenoid backbone biosynthesis
Mus musculus, miEAA, miRWalk Pathways mature

microRNAs (2):
mmu-miR-124-3p, mmu-miR-136-5p
